# amino acid transmembrane transport

Organism: Danio rerio
Source: Gene Ontology annotations
Aspect: biological process
Evidence codes: IBA biological aspect of ancestor; IEA electronic annotation; ISS sequence or structural similarity

The process in which an amino acid is transported across a membrane.

Genes annotated directly (7):
- slc7a3a (solute carrier family 7 member 3a): involved in, IEA
- slc7a8a (solute carrier family 7 member 8a): involved in, IBA; IEA
- slc7a14a (solute carrier family 7 member 14a): involved in, IEA
- slc38a9 (solute carrier family 38 member 9): involved in, ISS; IBA
- slc7a3b (solute carrier family 7 member 3b): involved in, IEA
- slc7a8b (solute carrier family 7 member 8b): involved in, IBA; IEA
- slc7a5 (solute carrier family 7 member 5): involved in, IBA; IEA

Genes annotated directly: involved in, IBA (11):
si:ch73-352p4.8, si:dkeyp-120h9.1, slc38a11, slc38a2, slc38a4, slc38a6, slc38a7, slc38a8a, slc7a11, slc7a6, slc7a9

Further genes annotated to more specific terms (36):
lrrc8ab lrrc8c lrrc8da mfsd12a si:ch211-283g2.1 si:dkey-202g17.3 si:zfos-323e3.4 slc15a4 slc17a6a slc17a6b slc17a7b slc17a8 slc1a2b slc1a4 slc1a6 slc1a8a slc1a8b slc1a9 slc25a15b slc25a22a slc25a22b slc25a26 slc25a29 slc25a38a slc25a38b
slc38a5a slc3a2a slc43a1a slc66a1 slc6a14 slc7a10a slc7a10b slc7a1a slc7a2 tmem44 ttyh3b

Identifier: GO:0003333
Synonyms: amino acid membrane transport
Parent terms: is a amino acid transport; is a transmembrane transport
Child terms with annotated genes: aspartate transmembrane transport (7); amino acid transmembrane export from vacuole (2); vacuolar amino acid transmembrane transport (2); proline transmembrane transport (1); D-alanine transmembrane transport (2); D-serine transmembrane transport (2); amino acid import across plasma membrane (9); L-alpha-amino acid transmembrane transport (43); glycine import into mitochondrion (2); basic amino acid transmembrane transport (10)
